toll-like receptor 3 signaling pathway
Macaca mulatta, Gene Ontology annotations

The series of molecular signals initiated by a ligand binding to the endolysosomal toll-like receptor 3.

Identifier: GO:0034138
Synonyms: TLR3 signaling pathway; toll-like receptor 3 signalling pathway
Parent terms: is a endolysosomal toll-like receptor signaling pathway
Aspect: biological process
Evidence codes: IBA biological aspect of ancestor; IEA electronic annotation

Genes annotated directly (2):
- TNIP2 (TNFAIP3 interacting protein 2): involved in, IBA; IEA
- UNC93B1 (unc-93 homolog B1, TLR signaling regulator): involved in, IBA; IEA

Genes annotated directly: involved in, IEA (7):
- IRF1 (interferon regulatory factor 1)
- IRF2 (interferon regulatory factor 2)
- TICAM1 (TIR domain containing adaptor molecule 1)
- TLR3 (toll like receptor 3)
- OAS1 (2'-5'-oligoadenylate synthetase 1)
- HAVCR2 (hepatitis A virus cellular receptor 2)
- SCIMP (SLP adaptor and CSK interacting membrane protein)
